Organism: Homo sapiens
Source: ChEA3, Enrichr query co-occurrence library
Content: the 300 genes that most often appear with the factor in gene lists submitted for enrichment analysis

Co-occurring genes (299):
EPCAM, EGR1, FZR1, VSIG2, HOOK2, BHLHE40, FOS, TINAGL1, HOOK1, FOXA2, PTP4A3, GDF15, CLDN7, DLEC1, AURKB, KRT18, WFDC2, APOE, POLR2D, IGFBP2, FOXA1, PRSS8, KRT8, ELF3, CYP26A1,
HNF4A, ID1, SLC27A2, CELSR1, SGK3, FOXQ1, SOAT2, CXCL10, CLDN3, TMPRSS2, KLF4, LSR, ERBB3, CA2, OVOL2, ESRP1, LGALS3, ADH7, CDKN1A, CYP21A2, ID3, CEBPB, BMP2, ZFP36, PHLDA1,
TTR, ATF3, CCND1, HHEX, NCOA3, PROM1, EFNA1, COL1A1, SGK1, C3, AP1M2, CXXC1, ANPEP, TMEM125, CYP1B1, CGN, MELTF, MLXIPL, RBM47, TESC, ASS1, TJP3, LRIG1, DSP, CHEK2,
ID2, ALPL, IGFBP3, TSPAN8, FADS1, GJB2, JUN, DMKN, CYP2S1, ADM, DUSP12, NR4A1, DDC, SOX9, CKB, SPINT2, LCN2, GRB7, DSC3, FOSB, REEP6, SPINT1, FBP1, EFNA2, SDC1,
GCH1, RNASE4, SERPINE2, RAB25, JUNB, STARD10, FANCA, CREB3L1, SMAGP, LRG1, CPNE1, SEL1L3, CBLC, GATA4, SPINK1, FBF1, DDIT4, VIL1, PSMA7, PERP, MAL2, ARHGEF16, HSD17B2, ANG, FGFR4,
GATA3, PCK1, GLDC, CDCP1, TGM2, HMGCS2, LGALS1, CXCR4, NGEF, LGALS3BP, SLC44A4, CPA4, LEF1, FMO4, IRF6, PPP1R1B, TFF3, TFCP2L1, KIT, F2RL1, IQGAP2, DDR2, TRIB3, FZD9, PCDHB16,
MPZL2, ALDH1A1, HSPB1, BIK, SERPINB8, TXNIP, FGFR3, RAB17, ATP1B1, TCEA3, CEBPA, CNRIP1, NIBAN1, TNNT1, TOX3, TMEM54, SPARC, BAMBI, FOSL1, PAEP, DNPEP, COLEC11, GPC4, PKDCC, NR1H4,
PDE9A, GPX2, NR4A2, ITM2C, ETV5, PLPPR3, CCN2, LARGE2, REXO2, OCLN, CHAC1, PRNP, COL4A2, ETV4, KCNK5, SLC40A1, CRABP1, HNF1B, KRT19, TUBB2A, MAPK13, LYPD6B, BAIAP2L1, COL4A1, RHOU,
CYP1A1, EOMES, LGALS13, ACSM3, HMOX1, DUSP6, C1QTNF1, PAPSS2, MGST1, MARVELD3, EPHX2, CLDN4, SALL4, PPARG, SMOC1, ANGPTL4, PARM1, LAD1, SDC4, ZIC2, PDZK1IP1, ST14, TGFBI, GATA6, PXDN,
CMTM8, NR5A2, EHF, PLS1, ICAM1, SLC2A2, TNC, CREB3L3, BIRC5, IER3, SOCS2, SERPINE1, LRP2, ETS2, DLL1, RASD1, SFRP2, GATD3, SPDEF, ONECUT2, RHPN2, ABCC3, NR1I2, MLF2, COL18A1,
LLGL2, FABP5P1, POU5F1, BMP7, MAFB, BST2, AGR2, GBP2, ALDOB, CUX2, PLEKHB1, NQO1, CSTB, IGFBP4, GADD45B, XK, GJA1, GAL3ST1, SERPINF2, PGF, FST, SEMA4G, GPNMB, DHRS3, LAMC2,
CXCL2, SBDS, PDK4, RORA, PIPOX, DLK1, PIGR, S100G, MYC, CLIC6, ETS1, GJB1, PKP2, COL9A2, TENT5B, CORO2A, SHROOM3, EPHA1, HPGD, APOA1, SLC7A8, GRHL2, ACTA2, RPRM

Transcription factor: FOXA3 (forkhead box A3)
